Organism: Homo sapiens
Source: ChEA3 tissue library, urinary
Content: genes co-expressed with the factor in samples of this tissue

Co-expressed genes (300):
RRP15, PHAX, METTL2A, CHEK1, EXOSC9, SMC3, KIF3A, NAA15, MTF2, CCDC77, TIPIN, FBXO5, SLF1, FAM161A, PRPF38A, BLM, CCDC117, DDX46, TADA2A, HAT1, SCML2, CCDC138, HDAC2, DNAJC18, TUBD1,
UTP6, KNOP1, ESCO2, SMNDC1, HMGXB4, ZNF346, IGF2BP1, RNF8, SLC35B4, TARS3, MAD2L1, SRSF12, SUV39H2, NVL, MSH6, RCN2, SLITRK5, RPP30, CHRNA3, PHF6, NOM1, SGO2, CDC7, PCGF6, DDX52,
ZNF286A, RPF2, USP1, RPGRIP1L, SNRNP48, SRSF10, AUNIP, EXOSC2, GTPBP8, ENAH, ITPRIPL1, HDIP1, PAICS, MCM8, CENPV, DPYSL5, PPM1E, FAM216A, COIL, ORC6, LRCH2, NASP, DDX18, LIN28B, AIRIM,
EXO1, NUDCD2, TAF5, LIN9, DNAJC2, GINS1, ZNF620, GPR63, PGBD1, C1orf52, ZSCAN12, KLHL23, RAD1, CNOT10, TEX10, MIS12, FANCD2, WDR12, SIMC1, NKAPD1, TXLNG, SERF1B, CDC5L, KIF5A, CENPK,
POLR3A, BRIX1, PPAT, MCM10, EXOSC8, CCDC43, SSB, RFC1, SDE2, SLC4A1AP, MEIOC, CLSPN, RIOK1, SGO1, RP5-994D16.11, DTL, SUZ12, TIMM8A, LTV1, GINS2, UIMC1, UTP11, HNRNPR, ARHGEF26, DNAAF10,
PAX3, HBS1L, ZNF714, NUFIP1, SYCP2L, PRPSAP2, YTHDF2, HAUS1, SASS6, LSM12, TMA16, CWC27, ME2, SSBP1, SPRTN, ZNF724, WDR76, SLC35F1, BEND4, ACVR2B, FLVCR1, IFT56, E2F6, BLMH, CHEK2,
SERBP1, SLC25A21, CAVIN4, POLR1C, BARD1, DHX33, PAXIP1, ZRANB3, SRP19, GNL2, FSAF1, HSF2, SUMO2, CSTF3, RAD51AP1, C1orf35, NUP42, FXN, AMD1, ANAPC7, CENPL, DBF4, GMNN, SLAIN1, PSMA4,
UPF3B, PSMC3IP, RP11-382A20.3, TDG, SMC1A, C12orf43, LINC02693, FKBP3, RNF138, VRK1, CCDC28A-AS1, ZNF527, SYAP1, LYAR, CEP78, ZNF326, GGPS1, RNPS1, SGTB, DBF4B, RAD51C, LSM11, LIN52, CEP57L1, SHOX,
KIF11, SIX1, NOC3L, GSTCD, PARP1, ELAVL1, PRPF40A, SNRPD1, CDC25A, GTF2H3, KIF18A, CEP135, PRIM1, RP6-24A23.6, TSNAX, FAXC, EZH2, UBXN2A, ERCC6L, TTF1, COA7, BRD7, GAREM2, SNRPA1, SRBD1,
ARL13B, NONO, SUPT16H, TEX15, POLR2D, ATAD5, HOMER2, PITPNB, SMARCA5, TMEM108, FAM217B, MRPL48, NSL1, RSL1D1, ARHGEF39, ARID3B, NAA16, ISG20L2, FAM133B, DNAJC8, MPHOSPH9, RPUSD3, TEFM, GPATCH1, PPIL4,
CPSF2, SKA1, ISY1, ZCCHC9, EEF1E1, TRIM36, DDX20, TRIM59, ZC3H14, CENPH, WDCP, TCERG1, WDHD1, ZNF281, DFFA, RPL7L1, AKIRIN1, RFC2, RBM26, RABEP1, SUPV3L1, CCDC34, RUVBL1, AURKB, DEPDC1,
HNRNPC, RBBP7, NKRF, PSMD12, DNA2, NUP35, RPS6KB1, PM20D2, DNAJC7, SF3B3, RFC3, MRPS23, DDX10, MCM6, TFAM, UCHL5, CCDC59, RBBP5, KIF15, DHFR, USP37, PRR3, METTL16, CDC6, RSRC2

Transcription factor: ZNF280B (zinc finger protein 280B)
